Infantile Hypertrophic Pyloric Stenosis 5
Homo sapiens, Rat Genome Database disease ontology annotations

Identifier: DOID:9000179
Synonyms: IHPS5
Parent terms: is a hypertrophic pyloric stenosis
Evidence codes: IAGP association of genotype and phenotype

Genes annotated directly (1):
- FOXF1 (forkhead box F1): IAGP from ClinVar
